Organism: Mus musculus
Source: Gene Ontology annotations
Aspect: cellular component
Evidence codes: IEA electronic annotation; ISO sequence orthology; ISS sequence or structural similarity

Genes annotated directly (3):
- Arf6 (ARF GTPase 6): located in, ISS; IEA; ISO
- Cep55 (centrosomal protein 55): located in, ISS; IEA; ISO
- Pdcd6ip (programmed cell death 6 interacting protein): located in, ISS; IEA; ISO

Genes annotated directly: located in, ISO (12):
- Or2a7 (olfactory receptor family 2 subfamily A member 7)
- Celf2 (CUGBP, Elav-like family member 2)
- Stk17b (serine/threonine kinase 17b (apoptosis-inducing))
- Usp3 (ubiquitin specific peptidase 3)
- C9orf72 (C9orf72, member of C9orf72-SMCR8 complex)
- Foxl2 (forkhead box L2)
- Il16 (interleukin 16)
- Agap2 (ArfGAP with GTPase domain, ankyrin repeat and PH domain 2)
- Capg (capping actin protein, gelsolin like)
- Kif14 (kinesin family member 14)
- Mical3 (microtubule associated monooxygenase, calponin and LIM domain containing 3)
- Ccdc66 (coiled-coil domain containing 66)

Genes annotated directly: located in, IEA (12):
Cntrl Exoc6 Tsg101 Birc6 Ankrd45 Exoc7 Exoc1 Exoc2 Racgap1 Zfyve19 Rala Exoc4

Genes annotated directly: located in, IEA; ISO (6):
Vps4a, Vps4b, Kif23, Nup62, Ist1, Chmp4c

GO term: Flemming body
A cell part that is the central region of the midbody characterized by a gap in alpha-tubulin staining. It is a dense structure of antiparallel microtubules from the central spindle in the middle of the intercellular bridge.
Identifier: GO:0090543
Parent terms: is a cellular anatomical structure; part of midbody
